# CHD1 human tf ARCHS4 coexpression

Organism: Homo sapiens
Source: Enrichr library ARCHS4 TFs Coexp
Set type: genes whose expression correlates most with the named gene across public RNA-seq samples
Resource: http://amp.pharm.mssm.edu/archs4

Genes (299):
TMPO, MED13L, PCF11, RGPD8, VPS13A, USP15, PPP1R15B, RP11-488L18.4, PTAR1, CNTRL, KMT2C, JARID2, KDM3A, KDM7A, KANSL1, SFPQ, TRABD2A, NSD1, HELZ, KAT6A, ZDHHC4P1, PHF20L1, ANKHD1, CHD2, TPT1P14,
ERBIN, RICTOR, DOCK8, FNBP4, PPP6R3, SLTM, MOB1A, SF3B1, SMG1P2, ECT2, TRAV30, RBM33, CSRNP1, SYNCRIP, NEMP1, RBM39, DICER1, ITSN2, EPC1, KIF15, ASPM, USP24, BIRC6, ZGRF1, CEP295,
RAPGEF6, TMEM14EP, PIK3CG, MTCYBP23, PPP1R12A, MMS22L, HAPSTR1, CENPC, KLHL15, NUP205, TRA2B, AHR, RESF1, ARID4B, ROCK1, SYNE2, SRSF3, TLK2, RBM27, ATXN7, CASP8, PRRC2C, AP000769.1, NAA25, AGTPBP1,
FANCI, OGT, KNTC1, NBPF19, TOPBP1, AHCTF1, UBR5, KIF20B, RELT, TPR, PDS5A, KDM5A, MIS18BP1, DYRK1A, NUP50, PHIP, EXOC8, PPP4R3A, ZNF451, CEP152, TRAPPC10, SMC4, BAZ1A, PRKDC, SUMO2P8,
BTAF1, MTND5P32, PKN2, PPP4R2, PELI1, SETD2, BRCA2, LRRC37A4P, VPS13C, DCP2, WDR26, DNAJC2, HNRNPU, REST, HECA, DDX6, BLTP1, SRRM1, SMCHD1, CCNT1, TBL1XR1, KRR1, NAP1L4P1, RP11-424M22.1, RBBP6,
FAM133B, SMG1, RSRC2, CLK1, HERC1, ZFC3H1, U2SURP, ITGA4, RLIM, SP3, ANKRD36C, ATAD5, ESCO1, MPHOSPH9, RP11-437B10.1, SETX, USP16, GPCPD1, MYCBP2, KIF14, POLQ, CEP135, DDX21, SRSF10, GNA13,
ALMS1, SPEN, LYST, RBM15, UTRN, RP11-460N11.2, MORC3, MGA, AC013264.1, KMT2E, MDM4, UBR2, DCUN1D1, FUBP1, HAUS6, SMARCC1, BDP1, TPP2, DENND4A, WAPL, EIF3A, MED13, PIKFYVE, PRPF40A, LRRFIP1,
VPS13B, BPTF, LIPN, DDHD1, FAM111A, CDK12, GPBP1, HEATR1, USP1, WRN, CHML, PDE4B, NUP153, DDX3X, SFT2D2, ZBTB1, ZNF367, ZNF267, CYTIP, ACAP2, CCDC14, AC098826.5, NUP155, RIF1, SON,
DOCK11, BRWD3, PAXBP1, BACH1, SCAF8, BRWD1, ZNF326, REL, RNF169, ANKRD44, AKAP13, CYLD, RP11-188C12.2, THOC1, RP11-686D22.10, ATAD2B, BCLAF1, AQR, MAP3K2, SREK1, SCAF11, LRRC37A15P, MEX3C, ATP11B, NIPBL,
TCERG1, PTPRC, CNOT2, PARP8, EDRF1, CDK13, PRPF3, PHF3, OTULIN, PRDM2, SCLT1, WASHC4, PRP4K, ATM, RLF, SNRK, MALT1, ASH1L, USP7, CEP192, MIER1, HELB, GPR174, ARFGEF1, TUT7,
ZNF207, SFSWAP, STK4, DDX52, SUZ12, CPAP, CEP85L, XRN1, PLCG2, HIPK1, SDE2, STK17B, ADNP2, BOD1L1, CCDC66, MAP3K1, TUT4, MCL1, NLRP3, RP11-925D8.3, ZBTB10, VCPIP1, USP34, RB1CC1, TNFAIP3,
DMXL2, MBNL1, DHX36, NFKBIZ, MYSM1, KIF23, CENPE, ZBTB43, PCNX1, MRE11, CEP350, ICE1, PSME4, NAP1L1, TASOR2, JMJD1C, SLED1, ZNF331, GGNBP2, NUFIP2, WDR43, SMG1P1, EP300, DOCK2
